spermatocyte division (GO:0048137)
Homo sapiens, miEAA, GO Annotations indirect mature

microRNAs (26):
hsa-let-7c-5p hsa-miR-26b-5p hsa-miR-6749-3p hsa-miR-652-3p hsa-miR-3187-3p hsa-miR-125a-5p hsa-miR-103a-2-5p hsa-miR-6875-3p hsa-miR-338-3p hsa-miR-7113-3p hsa-miR-6792-3p hsa-miR-4778-3p hsa-miR-9-3p hsa-miR-141-3p hsa-miR-580-5p hsa-miR-203b-3p hsa-miR-6756-3p hsa-miR-4435 hsa-miR-335-5p hsa-miR-548s hsa-miR-6752-3p hsa-miR-4691-5p hsa-miR-4701-5p hsa-miR-7158-3p hsa-miR-100-3p
hsa-miR-588
